# TASP1

Organism: Homo sapiens
Source: miEAA, miRTarBase mature

microRNAs (7):
- hsa-miR-195-5p
- hsa-miR-26b-5p
- hsa-miR-15a-5p
- hsa-miR-16-5p
- hsa-miR-15b-5p
- hsa-miR-100-3p
- hsa-miR-4503
